calcium-dependent protein binding
Bos taurus, Gene Ontology annotations

Binding to a protein or protein complex in the presence of calcium.

Identifier: GO:0048306
Parent terms: is a protein binding
Aspect: molecular function
Evidence codes: IBA biological aspect of ancestor; IDA direct assay; IEA electronic annotation; IPI physical interaction; ISS sequence or structural similarity

Genes annotated directly (10):
- A0A3Q1LKR4: enables, IEA; IBA
- ANXA6 (annexin A6): enables, IPI with UniProtKB:P68135 PMID:1423665; IPI with UniProtKB:P01023 PMID:15226301
- CABP1 (calcium binding protein 1): enables, ISS
- CHP1 (calcineurin like EF-hand protein 1): enables, ISS; IEA
- LRP1 (LDL receptor related protein 1): enables, IPI with UniProtKB:P01023 PMID:15226301
- MYO1D (myosin ID): enables, ISS
- S100B (S100 calcium binding protein B): enables, IBA; IEA
- S100PBP (S100P binding protein): enables, IEA; IBA
- SLC9A1 (solute carrier family 9 member A1): enables, ISS; IEA
- TNNC1 (troponin C1, slow skeletal and cardiac type): enables, IDA PMID:2933134; IBA

Genes annotated directly: enables, IBA (16):
- S100Z (S100 calcium binding protein Z)
- S100A13 (S100 calcium binding protein A13)
- S100A16 (S100 calcium binding protein A16)
- S100A14 (S100 calcium binding protein A14)
- S100A9 (S100 calcium binding protein A9)
- S100A12 (S100 calcium binding protein A12)
- S100A4 (S100 calcium binding protein A4)
- SNTN (sentan, cilia apical structure protein)
- LOC786350 (protein S100-A7)
- S100A10 (S100 calcium binding protein A10)
- S100A2 (S100 calcium binding protein A2)
- CRNN (cornulin)
- S100G (S100 calcium binding protein G)
- S100A7 (S100 calcium binding protein A7)
- S100A8 (S100 calcium binding protein A8)
- S100A1 (S100 calcium binding protein A1)

Genes annotated directly: enables, IEA (20):
KCNIP3, ANXA1, A0AAA9TJX2, MBL2, PDCD6, VPS37B, RBM22, PEF1, SYT8, S100A11, SLC24A4, CLN3, VPS37C, MASP2, TNNI3, SELP, CALM2, SPACA9, LOC786363, VLDLR
